Organism: Sus scrofa
Source: Gene Ontology annotations
Aspect: molecular function
Evidence codes: IBA biological aspect of ancestor; IEA electronic annotation; ISS sequence or structural similarity

Genes annotated directly (3):
- CANT1 (calcium activated nucleotidase 1): enables, IBA; IEA
- ENTPD1 (ectonucleoside triphosphate diphosphohydrolase 1): enables, IBA; ISS; IEA
- ENTPD4 (ectonucleoside triphosphate diphosphohydrolase 4): enables, IBA; IEA

Genes annotated directly: enables, IBA (5):
ENTPD7, ENTPD3, ENTPD6, ENTPD8, ENTPD2

GO term: UDP phosphatase activity
Catalysis of the reaction: UDP + H2O = UMP + phosphate.
Identifier: GO:0045134
Synonyms: UDP phosphohydrolase activity; uridine-diphosphatase activity
Parent terms: is a nucleoside diphosphate phosphatase activity
